Organism: Homo sapiens
Source: Harmonizome dataset HMDB Metabolites of Enzymes
Set type: metabolite
Association: protein-metabolite associations by manual literature curation
Measurement: association by literature curation

Genes (34):
APOA1, APOA4, APOA5, APOB, APOC3, APOE, CD36, CEL, CES1, CETP, CPT1A, CPT1B, CPT2, DGAT1, DGAT2, LIPA, LIPC, LIPE, LIPF, LIPG, LPL, MGLL, MOGAT1, MOGAT2, MOGAT3,
MTTP, P4HB, PLB1, PNLIP, PNLIPRP1, PNLIPRP2, PNPLA3, PNPLA4, SLC27A1

Gene set: TG(18:1(11Z)/20:2n6/18:2(9Z,12Z))
Link: http://www.hmdb.ca/metabolites/HMDB49435
